# ZNF768 (zinc finger protein 768)

Organism: Homo sapiens
Source: ChEA3 tissue library, liver
Content: genes co-expressed with the factor in samples of this tissue

Co-expressed genes (300):
SH2B1, BAG6, PPP1R37, CC2D1A, GSK3A, TAOK2, LSM14B, DNAJB2, SKIC2, MOGS, PTPN23, GPS1, SMG5, RETREG2, ZNF865, NSMF, LZTR1, RNF40, SLC12A9, RFNG, AXIN1, SLC38A10, PRKCSH, BTBD2, U2AF2,
ZNF787, ACAP3, MAP2K7, MEN1, RNF31, CRTC2, SETD1A, CUL7, ATXN2L, FBRS, LEMD2, SIX5, NECAB3, HDAC10, MAP2K2, ZBTB22, ZNF512B, VARS2, CAPN15, CCDC154, MBD3, POLRMT, RUSF1, APH1A, ATXN7L3,
DVL1, GAA, FRS3, TSC2, XAB2, CAMSAP3, NMT1, PPP1R12C, TMEM94, RHOT2, TNPO2, PHLDB3, FOXP4, ZNF282, CTDSP1, RNF208, PRR14, ZACN, PACS2, HDAC5, PTOV1, DUS1L, RING1, EPS8L2, SH3GL1P3,
GGT7, CRTC1, TRAF7, SLC39A7, CTB-50L17.10, AP3D1, E4F1, PYGO2, TMEM259, INO80B, GIGYF1, CCDC71, CACTIN, ZBTB12, CHMP4B, OGFR, AGAP3, UCKL1, OBSL1, IRF2BP1, SART1, GTPBP6, AMDHD2, ERF, WIZ,
SYMPK, NFKBIL1, MAP3K11, INTS11, CXXC1, KIFC2, CARM1, DENND4B, SCRIB, TBC1D10B, MED24, ZNF579, PPFIA3, DHX38, INO80E, FAAP100, ZFTRAF1, SRRT, ZNF219, FBXW4, SPOUT1, CLCN7, SIRT6, SLC26A6, MEGF8,
FASTK, MAP3K10, MAPK8IP3, PCSK4, ZNF598, RAB11FIP3, PCED1A, PLOD3, RANBP3, CLPTM1, SCAF1, PPIL2, SCAP, RP11-514P8.6, AJM1, PCNX3, CAPN10, SLC26A11, GAK, AKT2, PABPN1, HSD17B1, CPSF1, SOX12, FGFR4,
SUPT5H, APC2, SMPD4, QRICH2, CENPB, RECQL5, PFDN6, HNRNPUL2, ZNF784, NFE2L1, ZMIZ2, CNOT3, PDAP1, MAZ, NR2F6, PBX2, MYPOP, PIAS4, CEP131, SH3BP5L, AP5Z1, RXRB, CLSTN3, MIB2, FIZ1,
DHX34, GGA3, ZNF517, CC2D1B, TJAP1, ENTREP3, GLI4, AKT1S1, USP19, DGCR2, NINL, RP5-1187M17.10, RABEP2, CSNK1D, ATF6B, NPLOC4, FBXL6, AP2A2, CCHCR1, RBM10, TAF4, CLK2, KAT2A, CDK11B, ENTPD6,
CABIN1, PRPF19, SAMD1, DCAF15, MTA1, PGAP6, TSSK6, RAC3, ANO8, UBQLN4, WDR6, BICRA, SDF4, B3GAT3, CADM4, CBX8, FBRSL1, ZNF777, REXO4, PLXNB1, CCER2, KIF1C, EME2, DNASE1L2, ARFGAP1,
RPAP1, QARS, ANAPC2, ATG4B, FAM234A, ZNF444, PATZ1, ASIC3, SMYD5, CABLES2, TIGD5, PLA2G6, ZNF358, IPO13, CIC, GGA1, RPL28, SMARCD2, BCAM, SF3B2, BRF1, DAZAP1, YJEFN3, FASN, SACK1H,
ATG9A, NECTIN2, MGAT4B, ZNF628, MYH14, PCYT2, PRPF6, WDR46, RHBDL1, TRMT61A, CD2BP2, CLASRP, PPP2R3B, RNPEPL1, VARS1, DHX16, INTS1, MGRN1, LMF2, PIDD1, TESK1, VAV2, MRM1, PACSIN3, EPHB4,
CHERP, RAB40C, TPCN1, PHRF1, ZNF213, CSNK1G2, ASB16, GPR137, EGLN2, GOLGA2P7, TSNARE1, NISCH, SPATA20, PAGR1, ANKS3, TELO2, KIAA2013, TMEM115, AIFM3, MARK4, UBE2Q1, RBCK1, KLHL17, PRPF40B, ESRRA
